# maltose transmembrane transporter activity

Organism: Escherichia coli K-12
Source: Gene Ontology annotations
Aspect: molecular function
Evidence codes: EXP inferred from experiment; IDA direct assay

Enables the transfer of maltose from one side of a membrane to the other. Maltose is the disaccharide 4-O-alpha-D-glucopyranosyl-D-glucopyranose, an intermediate in the enzymatic breakdown of glycogen and starch.

Genes annotated directly (2):
- lamB (maltose outer membrane channel/phage lambda receptor protein): enables, IDA PMID:6444720
- malX (PTS enzyme IIBC component MalX): enables, EXP PMID:1856179

Further genes annotated to more specific terms (4):
- malF (maltose ABC transporter membrane subunit MalF)
- malG (maltose ABC transporter membrane subunit MalG)
- ompG (outer membrane porin G)
- malK (maltose ABC transporter ATP binding subunit)

Identifier: GO:0005363
Synonyms: maltose porter activity
Parent terms: is a disaccharide transmembrane transporter activity
Child terms with annotated genes: ABC-type maltose transporter activity (3); maltose transporting porin activity (2)
